glucose-6-phosphate 1-epimerase activity
Dictyostelium discoideum, Gene Ontology annotations

Catalysis of the reaction: alpha-D-glucose 6-phosphate = beta-D-glucose 6-phosphate.

Identifier: GO:0047938
Synonyms: glucose-6 phosphate 1-epimerase activity
Parent terms: is a racemase and epimerase activity, acting on carbohydrates and derivatives
Aspect: molecular function
Evidence codes: IBA biological aspect of ancestor; IEA electronic annotation

Genes annotated directly (1):
- DDB_G0277669 (aldose 1-epimerase family protein): enables, IEA; IBA
